PVT(WBbt:0004070)
Caenorhabditis elegans, WormEnrichr library Anatomic Associations WormBase 2018

Set type: genes associated with an anatomical structure

Genes (67):
pha-4 lev-8 ser-1 sqr-1 ins-4 pdf-1 syg-2 gcy-1 daf-1 inx-3 pdf-2 lite-1 zig-1 dkf-1 F56A8.3 zig-3 flp-5 zig-5 gcy-2 C15C8.4 unc-47 nhr-22 unc-7 inx-18 pxf-1
coq-8 ser-2 gpa-2 cam-1 sra-11 homt-1 ins-26 xrn-2 pnc-1 flp-6 pin-2 zig-4 daf-28 srab-4 gcy-14 zig-8 lgc-35 unc-6 igcm-2 ins-6 ceh-14 paqr-2 che-7 lim-6 hasp-1
zig-2 ins-5 hlh-29 ZK792.1 grl-6 gcy-3 mec-1 unc-42 inx-17 ins-3 rig-3 vab-15 dop-5 inx-7 oig-3 unc-9 nlp-14
